Macrophages, Lung and lymph node
Mus musculus, singleCellBase

Subtypes: Inflammatory macrophages; M2-like macrophages
Papers: Comparative Molecular Analysis of Cancer Behavior Cultured In Vitro, In Vivo, and Ex Vivo
Tissue: Lung and lymph node

Markers, PMID 32183351 (3):
- Ptprc (protein tyrosine phosphatase receptor type C)
- Cd14 (CD14 antigen)
- Il1b (interleukin 1 beta)

Markers, PMID 32183351 (4):
- Cd14 (CD14 antigen)
- Ptprc (protein tyrosine phosphatase receptor type C)
- Mrc1 (mannose receptor, C type 1)
- Cd163 (CD163 antigen)
